GO term: glutamate-cysteine ligase complex
Species: Homo sapiens
Database: Gene Ontology annotations
Description: An enzyme complex that catalyzes the ligation of L-glutamate to L-cysteine, forming gamma-L-glutamyl-L-cysteine.
Identifier: GO:0017109
Synonyms: gamma-glutamylcysteine synthetase complex
Parent terms: is a catalytic complex; part of cytoplasm
Aspect: cellular component
Evidence codes: IBA biological aspect of ancestor; IDA direct assay; IEA electronic annotation; IPI physical interaction

Genes annotated directly (2):
- GCLC (glutamate-cysteine ligase catalytic subunit): part of, IDA PMID:9675072; IPI PMID:9675072; IDA PMID:9841880; IBA; 1 more
- GCLM (glutamate-cysteine ligase modifier subunit): part of, IDA PMID:9675072; IPI PMID:9675072; IDA PMID:9841880; IBA; 1 more
